Set: regulation of intracellular transport (GO:0032386)
Species: Saccharomyces cerevisiae
Database: YeastEnrichr library GO Biological Process 2018
Set type: genes annotated to a Gene Ontology biological process

Genes (9):
- NUP145 (nucleocytoplasmic transporter NUP145)
- ALY2 (Aly2p)
- BRE5 (Bre5p)
- ALY1 (Aly1p)
- UBP3 (mRNA-binding ubiquitin-specific protease UBP3)
- HRR25 (serine/threonine protein kinase HRR25)
- TIP20 (Tip20p)
- SCS2 (phosphatidylinositol-binding protein SCS2)
- NUP192 (Nup192p)
